# positive thymic T cell selection (GO:0045059)

Organism: Homo sapiens
Source: miEAA, GO Annotations indirect mature

microRNAs (124):
- hsa-miR-4313
- hsa-miR-567
- hsa-miR-4510
- hsa-miR-2114-5p
- hsa-miR-6133
- hsa-miR-4673
- hsa-miR-6090
- hsa-miR-4430
- hsa-miR-5588-3p
- hsa-miR-3612
- hsa-miR-548az-5p
- hsa-miR-5699-3p
- hsa-miR-6508-3p
- hsa-miR-6840-3p
- hsa-miR-1273h-5p
- hsa-miR-324-3p
- hsa-miR-3913-5p
- hsa-miR-6867-5p
- hsa-miR-3180-5p
- hsa-miR-7977
- hsa-miR-3622b-5p
- hsa-miR-3652
- hsa-miR-34b-3p
- hsa-miR-450a-1-3p
- hsa-miR-4684-5p
- hsa-miR-548s
- hsa-miR-6895-3p
- hsa-miR-342-3p
- hsa-miR-4284
- hsa-miR-665
- hsa-miR-4421
- hsa-miR-34a-5p
- hsa-miR-631
- hsa-miR-372-5p
- hsa-miR-1827
- hsa-miR-1910-3p
- hsa-miR-484
- hsa-miR-24-3p
- hsa-miR-1913
- hsa-miR-4645-5p
- hsa-miR-3689c
- hsa-miR-3155b
- hsa-miR-4781-5p
- hsa-miR-4786-5p
- hsa-miR-4525
- hsa-miR-6779-5p
- hsa-miR-6516-5p
- hsa-miR-6818-3p
- hsa-miR-6086
- hsa-miR-4781-3p
- hsa-miR-6780a-5p
- hsa-miR-3926
- hsa-miR-377-5p
- hsa-miR-6499-3p
- hsa-miR-1292-3p
- hsa-miR-3135b
- hsa-miR-455-3p
- hsa-miR-7106-5p
- hsa-miR-2467-3p
- hsa-miR-7108-3p
- hsa-miR-30b-3p
- hsa-miR-548c-3p
- hsa-miR-339-5p
- hsa-miR-1227-3p
- hsa-miR-6785-5p
- hsa-miR-6818-5p
- hsa-miR-595
- hsa-miR-383-3p
- hsa-miR-4695-5p
- hsa-miR-4252
- hsa-miR-223-5p
- hsa-miR-6513-5p
- hsa-miR-6799-5p
- hsa-miR-4640-5p
- hsa-miR-3155a
- hsa-miR-335-5p
- hsa-miR-3689a-3p
- hsa-miR-548t-5p
- hsa-miR-10a-5p
- hsa-miR-6849-3p
- hsa-miR-4257
- hsa-miR-4728-5p
- hsa-miR-616-5p
- hsa-miR-4772-5p
- hsa-miR-6740-5p
- hsa-miR-6893-3p
- hsa-miR-6887-3p
- hsa-miR-5010-5p
- hsa-miR-3122
- hsa-miR-30c-1-3p
- hsa-miR-650
- hsa-miR-6127
- hsa-miR-6511a-5p
- hsa-miR-373-5p
- hsa-miR-6883-5p
- hsa-miR-3160-5p
- hsa-miR-6788-5p
- hsa-miR-4726-5p
- hsa-miR-4755-3p
- hsa-miR-1249-5p
- hsa-miR-887-5p
- hsa-miR-297
- hsa-miR-6882-3p
- hsa-miR-6724-5p
- hsa-miR-1272
- hsa-miR-371b-5p
- hsa-miR-370-3p
- hsa-miR-4537
- hsa-miR-6129
- hsa-miR-147a
- hsa-miR-10b-5p
- hsa-miR-1228-3p
- hsa-miR-6773-5p
- hsa-miR-4530
- hsa-miR-1471
- hsa-miR-6732-3p
- hsa-miR-149-3p
- hsa-miR-6130
- hsa-miR-4779
- hsa-miR-6797-5p
- hsa-miR-34c-5p
- hsa-miR-3689b-3p
- hsa-miR-30c-2-3p
- hsa-miR-593-3p
